GO term: spermine biosynthetic process
Species: Sus scrofa
Database: Gene Ontology annotations
Description: The chemical reactions and pathways resulting in the formation of spermine, a polybasic amine found in human sperm, in ribosomes and in some viruses and involved in nucleic acid packaging.
Identifier: GO:0006597
Synonyms: spermine anabolism; spermine biosynthesis; spermine formation; spermine synthesis
Parent terms: is a polyamine biosynthetic process; is a spermine metabolic process
Aspect: biological process
Evidence codes: IBA biological aspect of ancestor; IEA electronic annotation

Genes annotated directly (3):
- A0A8W4FIZ9: involved in, IEA; IBA
- SMS (spermine synthase): involved in, IEA; IBA
- SRM (spermidine synthase): involved in, IEA
